Organism: Homo sapiens
Source: Alliance of Genome Resources disease annotations
Evidence codes: IAGP association of genotype and phenotype

Associated genes (1):
- MOCS3: implicated, IAGP

Further genes annotated to more specific terms (3):
- MOCS1
- GPHN (gephyrin)
- MOCS2

Disease: molybdenum cofactor deficiency
A metal metabolism disease characterized by encephalopathy that worsens over time resulting from the absence of molybdenum cofactor which leads to accumulation of toxic levels of sulphite and neurological damage.
Identifier: DOID:0111165
Synonyms: combined deficiency of sulfite oxidase, xanthine dehydrogenase and aldehyde oxidase; COMBINED MOLYBDOFLAVOPROTEIN ENZYME DEFICIENCY; MOCOD
Parent terms: is a metal metabolism disorder
Child terms with annotated genes: molybdenum cofactor deficiency type B (1); molybdenum cofactor deficiency type A (1); molybdenum cofactor deficiency type C (1)
